Organism: Homo sapiens
Source: Harmonizome dataset TargetScan Predicted Conserved microRNA Targets
Set type: microRNA
Association: target gene-microRNA associations predicted using conserved miRNA seed sequences
Measurement: association by computational motif search

Genes (449):
ZC3H10, SON, PKP2, MID2, KCNE3, CDC42SE1, PIK3R5, TBL1XR1, TOX2, TOB2, NAA60, CELSR3, CLCNKA, CLCNKB, SYS1, CUEDC1, FANCA, VTN, NCSTN, WARS1, TMEM54, GIPC3, IRF2BP1, PRLHR, COTL1,
CPNE2, ZNF513, TAGLN, TYRO3, TNK1, ANAPC15, TTLL6, WDR48, NME4, ADGRF3, KIAA0930, SLC25A19, WFDC2, ENTPD2, PPM1H, PLD2, ADAMTSL3, CD83, RAB6B, MAPK8IP3, NFIX, ITK, MTCH1, TRABD, SMYD1,
AHCYL1, PFKFB4, SRSF7, DENND2B, PEDS1, SPTB, PMF1, OSER1, ERI3, SLC38A5, AQP2, ZNF219, PRCD, PPP1R16B, PNPLA5, RALGDS, HOXD1, LAD1, LZTS2, MMP14, HOXC6, ACP2, ITGA5, SLC37A2, ACVRL1,
TNS4, ALKBH7, GNAI2, NPEPL1, NCOA7, PPY, DND1, PRR3, UNC5A, MPZ, NPLOC4, NALF2, HES2, GRINA, LHX3, LIFR, SLC12A4, TYSND1, SPOP, TMPRSS5, PPM1M, CADM3, STC2, TXLNG, MAP3K9,
SLC35A4, MAML1, CACNG8, ATG9A, ELK1, NECTIN2, C2orf72, PAX5, GTPBP1, SCRT1, CFAP263, KCNQ1, RASGRF1, MS4A15, INPP5B, ATP5MF-PTCD1, VGF, BAZ1B, SFRP5, PTCD1, PAQR4, SGSM2, KLHDC7B, DHX8, PHLDB1,
ABCG4, TTC7A, STRBP, CDK16, MYLK2, CLCN5, PRELID1, CACNG2, CNOT1, RPP14, CLIP3, LARP1, CTDP1, BPTF, ST3GAL1, LPGAT1, MRPS27, PARM1, CD300LF, ALDH4A1, CUX2, MAZ, PLXNA4, ARHGEF39, IQSEC2,
OAS3, SLC2A1, UBE2Q1, CPD, NANOS2, MOCS1, SLAIN2, FOXP2, USF2, SYNGAP1, CNN1, ART5, TSPAN33, STK16, LRP3, CAMK2G, SPIN3, TUBG2, CPLX2, IPO5, ITCH, TUSC2, TBC1D25, PHKG2, PACS1,
CNTNAP1, RBCK1, FBXO31, KCNN4, WDTC1, DIAPH1, ZDHHC22, SYT7, PCNT, COL23A1, SHANK1, ARB2A, SHF, FBXO41, IL2RB, ADAMTS14, ZMIZ2, ZNF575, SUFU, DEF8, REX1BD, SMPD3, TMEM150A, CHAD, SELENOW,
RAB4B, THRA, DISP3, TFCP2L1, PLEKHO2, MYBL2, MYO1C, CALM3, NECTIN1, ERC1, FBXO2, CNP, AGO1, PPP2R5E, CCL22, KDM6B, AP5S1, RREB1, KIF3C, CX3CL1, ARHGAP36, GIT1, C2CD2, SASH1, VAMP5,
ADGRL1, MORF4L2, TRARG1, MED29, MDGA1, CACNB3, SH3PXD2A, SCAMP5, EEF2K, NTN1, RCE1, ZER1, ATG2A, KLC2, ABHD14B, ZSWIM5, LDLRAD2, RAD9A, ACVR1B, USH1G, NUDT8, ARHGAP42, ESRRA, PLCD3, NAV2,
SENP7, LYPD3, RNF8, IGF2BP1, ARHGAP39, RAP1GAP2, NMT2, OSBP2, AK1, APBB1, ABR, TLCD3B, ZNF618, RUNDC3A, CSF1, AGAP2, GRM2, NKIRAS2, FOXJ2, CPEB3, RAB11FIP5, SLC38A12, FAM219B, CAMKV, PPP1R18,
EIF4G1, CRTC2, GHRHR, SLC35F6, FBXL16, IP6K1, SFXN2, MMAB, RUNX1T1, KDM4A, UBOX5, MLLT6, MRAS, VPS37D, C1orf116, SRF, ATG4B, NCOR1, LRATD1, RAB8A, TANC2, STK32B, IGFBP5, AHCY, SUPT6H,
SLC38A7, ESRRG, CDK6, STC1, NR2F1, FOXO4, MUS81, LMX1B, SOX12, PLEKHA8, SP7, PELI3, N4BP3, GNAT1, CMIP, FGFR1, CNIH2, NPTX1, VWA3A, CHD5, GLI3, MARCHF1, KLLN, SHB, LIMD2,
ATF7, PCDHA3, PCDHA13, PCDHA12, PCDHA5, PCDHA11, PCDHA2, PCDHA4, PCDHA7, PCDHA6, PCDHA1, PCDHA8, PCDHA9, SRRM3, PCDHAC2, PCDHAC1, PCDHA10, BRD3, CBX7, LRCH4, UBFD1, PBX2, ILDR2, LMOD1, PRRC2B,
MCTP2, LOXL1, DIRAS1, SLC48A1, HMG20A, BORCS6, PDE1B, KCNJ11, BAG1, TXLNA, STXBP1, CELF3, PTPRD, DBNDD1, SZRD1, FRMPD4, CRTC1, STK35, FYRD1, STK40, ZNF592, IVD, CD4, ZNF609, STX17,
APOOL, ELAVL3, MYO1D, NPTXR, RNF44, JDP2, DHDDS, ZNRF1, HCN4, LMTK2, LZTS3, RARA, GAB2, EPHB3, ENOSF1, SENP1, SP4, FAM124A, SDC3, AMER1, KMT2D, VIPR1, PLXNA1, EPHA8, BSN,
SHISA7, PDK3, SBK1, STXBP4, VDR, AAK1, ANKRD13B, NCAM1, SLC12A5, PTPRT, PDE4D, DCX, SDK2, GATAD2A, TET3, KATNIP, APLN, FAF2, SETBP1, MR1, SLC6A6, STUM, CBX5, SH2D5, FLT1,
AGPAT3, KLHL18, STAMBP, ZNF740, PLEKHM3, RND2, ARHGAP26, KIF1B, GABRA4, NFAM1, CYB561D1, SARM1, PHF24, NIBAN1, RAB43, HIF1AN, GFRA1, KPNA6, ANKRD52, ARRB1, TNNI1, HEMK1, ISY1-RAB43, ZC3H7B

Gene list: hsa-miR-762
microRNA 762. microRNAs (miRNAs) are short (20-24 nt) non-coding RNAs that are involved in post-transcriptional regulation of gene expression in multicellular organisms by affecting both the stability and translation of mRNAs. miRNAs are transcribed by RNA polymerase II as part of capped and polyadenylated primary transcripts (pri-miRNAs) that can be either protein-coding or non-coding. The primary transcript is cleaved by the Drosha ribonuclease III enzyme to produce an approximately 70-nt stem-loop precursor miRNA (pre-miRNA), which is further cleaved by the cytoplasmic Dicer ribonuclease to generate the mature miRNA and antisense miRNA star (miRNA*) products. The mature miRNA is incorporated into a RNA-induced silencing complex (RISC), which recognizes target mRNAs through imperfect base pairing with the miRNA and most commonly results in translational inhibition or destabilization of the target mRNA. The RefSeq represents the predicted microRNA stem-loop. [provided by RefSeq, Sep 2009] (NCBI Entrez Gene Database, 100313837)
Link: http://www.targetscan.org/cgi-bin/targetscan/vert_70/targetscan.cgi?mirg=hsa-miR-762
